# regulation of MAP kinase activity

Organism: Mus musculus
Source: Gene Ontology annotations
Aspect: biological process
Evidence codes: IMP mutant phenotype; ISO sequence orthology; ISS sequence or structural similarity

Any process that modulates the frequency, rate or extent of MAP kinase activity.

Genes annotated directly (8):
- Hgs (HGF-regulated tyrosine kinase substrate): involved in, ISO
- Ksr1 (kinase suppressor of ras 1): involved in, IMP PMID:12874031
- Trib1 (tribbles pseudokinase 1): involved in, ISS; ISO
- Trib3 (tribbles pseudokinase 3): involved in, ISS; ISO
- Tsg101 (tumor susceptibility gene 101): involved in, ISO
- Cdk12 (cyclin dependent kinase 12): involved in, ISS; ISO
- Trib2 (tribbles pseudokinase 2): involved in, ISS
- Lime1 (Lck interacting transmembrane adaptor 1): acts upstream of or within, IMP PMID:16249387

Further genes annotated to more specific terms (112):
- Adipoq (adiponectin, C1Q and collagen domain containing)
- Ager (advanced glycosylation end product-specific receptor)
- Agt (angiotensinogen)
- Aida (axin interactor, dorsalization associated)
- Ajuba (ajuba LIM protein)
- Akap13 (A kinase anchor protein 13)
- Arhgef5 (Rho guanine nucleotide exchange factor 5)
- Axin1 (axin 1)
- Cav1 (caveolin 1, caveolae protein)
- Cd300a (CD300A molecule)
- Cdk5rap3 (CDK5 regulatory subunit associated protein 3)
- Ceacam1 (CEA cell adhesion molecule 1)
- Cripto (cripto, EGF-CFC family member)
- Csk (c-src tyrosine kinase)
- Dnaja1 (DnaJ heat shock protein family (Hsp40) member A1)
- Dtnbp1 (dystrobrevin binding protein 1)
- Dusp10 (dual specificity phosphatase 10)
- Dusp7 (dual specificity phosphatase 7)
- Erbb2 (erb-b2 receptor tyrosine kinase 2)
- Ezh2 (enhancer of zeste 2 polycomb repressive complex 2 subunit)
- Fcer1a (Fc receptor, IgE, high affinity I, alpha polypeptide)
- Fem1a (fem 1 homolog a)
- Fgd2 (FYVE, RhoGEF and PH domain containing 2)
- Fgd4 (FYVE, RhoGEF and PH domain containing 4)
- Fgf1 (fibroblast growth factor 1)
- Fgf18 (fibroblast growth factor 18)
- Fgf2 (fibroblast growth factor 2)
- Fgfr1 (fibroblast growth factor receptor 1)
- Flt1 (FMS-like tyrosine kinase 1)
- Fzd4 (frizzled class receptor 4)
- Fzd5 (frizzled class receptor 5)
- Fzd8 (frizzled class receptor 8)
- Gab1 (growth factor receptor bound protein 2-associated protein 1)
- Gpr39 (G protein-coupled receptor 39)
- Gsk3b (glycogen synthase kinase 3 beta)
- Hipk3 (homeodomain interacting protein kinase 3)
- Hmgcr (3-hydroxy-3-methylglutaryl-Coenzyme A reductase)
- Htr2a (5-hydroxytryptamine (serotonin) receptor 2A)
- Ighe (Immunoglobulin heavy constant epsilon)
- Il1b (interleukin 1 beta)
- Il1rn (interleukin 1 receptor antagonist)
- Ilk (integrin linked kinase)
- Inppl1 (inositol polyphosphate phosphatase-like 1)
- Iqgap1 (IQ motif containing GTPase activating protein 1)
- Kit (Kit proto-oncogene receptor tyrosine kinase)
- Kitl (kit ligand)
- Kras (Kras proto-oncogene, GTPase)
- Lyn (Lyn proto-oncogene, Src family tyrosine kinase)
- Maged1 (MAGE family member D1)
- Magi3 (membrane associated guanylate kinase, WW and PDZ domain containing 3)
- Map2k6 (mitogen-activated protein kinase kinase 6)
- Map3k1 (mitogen-activated protein kinase kinase kinase 1)
- Map3k10 (mitogen-activated protein kinase kinase kinase 10)
- Map3k11 (mitogen-activated protein kinase kinase kinase 11)
- Map3k4 (mitogen-activated protein kinase kinase kinase 4)
- Map3k5 (mitogen-activated protein kinase kinase kinase 5)
- Map3k7 (mitogen-activated protein kinase kinase kinase 7)
- Map4k2 (mitogen-activated protein kinase kinase kinase kinase 2)
- Mapk7 (mitogen-activated protein kinase 7)
- Mapk8ip1 (mitogen-activated protein kinase 8 interacting protein 1)
- Mapk8ip3 (mitogen-activated protein kinase 8 interacting protein 3)
- Mst1r (macrophage stimulating 1 receptor (c-met-related tyrosine kinase))
- Nek10 (NIMA (never in mitosis gene a)- related kinase 10)
- Nf1 (neurofibromin 1)
- Nox4 (NADPH oxidase 4)
- Nppa (natriuretic peptide type A)
- Nup62 (nucleoporin 62)
- Obox4 (oocyte specific homeobox 4)
- P2rx7 (purinergic receptor P2X, ligand-gated ion channel, 7)
- Paqr3 (progestin and adipoQ receptor family member III)
- Pdcd10 (programmed cell death 10)
- Pdcd4 (programmed cell death 4)
- Pdgfb (platelet derived growth factor subunit B)
- Pdgfrb (platelet derived growth factor receptor, beta polypeptide)
- Pik3cg (phosphatidylinositol-4,5-bisphosphate 3-kinase catalytic subunit gamma)
- Pik3r5 (phosphoinositide-3-kinase regulatory subunit 5)
- Pik3r6 (phosphoinositide-3-kinase regulatory subunit 6)
- Prkcd (protein kinase C, delta)
- Psen1 (presenilin 1)
- Ptk2b (PTK2 protein tyrosine kinase 2 beta)
- Ptpn1 (protein tyrosine phosphatase, non-receptor type 1)
- Ptpn22 (protein tyrosine phosphatase, non-receptor type 22 (lymphoid))
- Ptpn5 (protein tyrosine phosphatase, non-receptor type 5)
- Ptpn6 (protein tyrosine phosphatase, non-receptor type 6)
- Ptprc (protein tyrosine phosphatase receptor type C)
- Ptprj (protein tyrosine phosphatase receptor type J)
- Rasgrp1 (RAS guanyl releasing protein 1)
- Rgs14 (regulator of G-protein signaling 14)
- Ror2 (receptor tyrosine kinase-like orphan receptor 2)
- Sash1 (SAM and SH3 domain containing 1)
- Sfrp1 (secreted frizzled-related protein 1)
- Sfrp2 (secreted frizzled-related protein 2)
- Sfrp5 (secreted frizzled-related sequence protein 5)
- Spry1 (sprouty RTK signaling antagonist 1)
- Spry2 (sprouty RTK signaling antagonist 2)
- Spry4 (sprouty RTK signaling antagonist 4)
- Src (src proto-oncogene, non-receptor tyrosine kinase)
- Stk38 (serine/threonine kinase 38)
- Syk (spleen tyrosine kinase)
- Tab1 (TGF-beta activated kinase 1/MAP3K7 binding protein 1)
- Taok3 (TAO kinase 3)
- Tiam1 (T cell lymphoma invasion and metastasis 1)
- Tirap (toll-interleukin 1 receptor (TIR) domain-containing adaptor protein)
- Tlr6 (toll-like receptor 6)
- Tnf (tumor necrosis factor)
- Tpd52l1 (tumor protein D52-like 1)
- Traf2 (TNF receptor-associated factor 2)
- Trp73 (transformation related protein 73)
- Tsc2 (TSC complex subunit 2)
- Vangl2 (VANGL planar cell polarity 2)
- Wnt5a (WNT family member 5A)
- Zeb2 (zinc finger E-box binding homeobox 2)

Identifier: GO:0043405
Synonyms: Regulation of MAPK activity; regulation of mitogen activated protein kinase activity; regulation of mitogen-activated protein kinase activity
Parent terms: is a regulation of protein serine/threonine kinase activity
Child terms with annotated genes: positive regulation of MAP kinase activity (73); negative regulation of MAP kinase activity (38); regulation of JUN kinase activity (47)
